# response to interferon-gamma (GO:0034341)

Organism: Danio rerio
Source: FishEnrichr library GO Biological Process 2018
Set type: genes annotated to a Gene Ontology biological process

Genes (18):
ccl32a, ccl39.6, ccl44, ccl35, ccl20a, ccl19a, ccl20b, ccl38, ccl38a, ccl19b, ccl36, ccl25b, xcl32a, cxcl32b, ccl34b, ccl25a, LOC100002392, LOC101884623
